Organism: Homo sapiens
Source: Probes & Drugs

Targets (8):
- BLM (BLM RecQ like helicase): biochemical pActivity 5.5
- CYP2D6 (cytochrome P450 family 2 subfamily D member 6 (gene/pseudogene)): biochemical pActivity 4.5
- CYP3A4 (cytochrome P450 family 3 subfamily A member 4): biochemical pActivity 5.7
- HIF1A (hypoxia inducible factor 1 subunit alpha): biochemical pActivity 4.6
- NOS1 (nitric oxide synthase 1): biochemical pActivity 7.8
- NPC1 (NPC intracellular cholesterol transporter 1): biochemical pActivity 4.64
- NPSR1 (neuropeptide S receptor 1): biochemical pActivity 6.4
- RAB9A (RAB9A, member RAS oncogene family): biochemical pActivity 4.54

Compound: PD008518
